ZNF496 (zinc finger protein 496)
Homo sapiens, DoRothEA, low-confidence levels D and E

Confidence scale: A (highest, curated) to E (lowest, predicted from motifs or co-expression)

Confidence E, positive mode of regulation (416):
TSPAN4, DENND1A, KCTD13, STAT5B, POGZ, ARMCX1, RIMKLB, ZNF346, IFT122, XAB2, CTC1, ZNF394, EID2B, ANKS3, FBXO17, UBXN1, PPM1M, BBS4, N4BP2L1, RNF114, P3H1, NLGN2, CEP131, SUN1, CRTC3,
ANKRD16, CAMLG, GABBR1, CENPV, ALMS1, EXOC3, PATZ1, SNHG32, COX5A, L3MBTL3, GDI1, CMYA5, WDR54, NOP53, MAP3K3, MICU3, PRPF40B, PKP4, TBC1D17, CRAMP1, LMBR1L, MAML1, SLC25A27, SUPT5H, NCKAP5L,
EGFL8, RFTN1, ZNF76, DNAJC18, UBE2I, CERS5, CASC3, SHFL, ACOX1, DBI, ANKRD10, LZTS2, ZNF133, SESTD1, AIFM1, KRABD3, TECTA, CFAP69, NPHP4, ZCCHC14, THOC5, LRCH3, SLC25A29, MTCH2, ARHGAP17,
SECISBP2, NPHP1, RBMS2, POLR1E, METTL22, ANGEL1, COG1, RBMX, CRTC2, CRIM1, WDR19, TRAF5, SLC6A16, UQCRFS1, CPLANE1, CDAN1, CSNK1E, L3MBTL1, LDB1, R3HDM2, ZNF783, NISCH, NFKBIL1, ENDOV, ZEB1,
ZNF620, ARNT, MRNIP, DVL2, DLD, EP400, FRS3, MED12, PTDSS2, CBX7, MYEF2, BRSK1, CLCN6, SMURF2, XPC, DZIP1L, FAM110B, EIF2D, ZNF568, GGT7, NFATC4, MAP2K7, GRAMD1A, DLAT, FLT3LG,
CRY2, FBXO44, NONO, PFDN5, ATXN2, RAB11FIP3, ZNF343, MAP3K12, SMPD4, AKAP17A, CAPRIN2, PHLDB3, ZSCAN18, SAT2, KIAA1614, THOC1, ZNF227, POMT1, WDR70, ARMCX2, GPSM1, KIF7, CARINH, MARK4, LEMD2,
GATAD2B, ENKD1, ARHGAP21, MOV10, ZNF445, PCBP2, USP20, NELFA, MGST1, ZNF853, PI4KB, PLEKHH2, CEP68, SLC29A1, FAM193B, MAFK, ZNF250, FMNL3, PHF10, GRB10, SHF, MC1R, RIPOR1, TGIF2, SF3A2,
WDTC1, RBM5, ZCCHC7, CNTROB, CNNM3, SLC61A1, CDK14, REPS1, CLIP3, EBF4, ZNF517, MED15, ATP8B2, DPH1, PHC1, TBKBP1, PLCG1, NPHP3, ZNF160, ZBTB10, DCLK2, DHPS, KIAA1328, TTBK2, TCTN1,
RUFY2, AP2A2, MAPK8IP3, TULP3, AKT2, BBS5, HDAC7, PHF2, DDHD1, PCIF1, EMSY, EXD3, CIZ1, RETSAT, CIRBP, ATP5F1B, EIF4ENIF1, PCM1, CCNI, STRADA, INPP5E, ZNF25, FZR1, FBXO31, CREBBP,
PXN, SHC2, CCNB1IP1, SIN3B, CFAP36, POU6F1, LRRC27, BEND7, PIAS3, CEP95, RABL2A, MBD1, ZDHHC17, EZH1, HERC5, RPAIN, WDR59, ATP5MC3, TMEM240, EIF3F, PGK1, ULK1, ZNF316, TJAP1, POLL,
SCMH1, STARD9, PHF8, MCRIP1, ASXL1, MAP2K5, ZKSCAN1, VPS13C, SFSWAP, DRD4, TMEM8B, TUBB4B, ANKRD36, HMBOX1, SLC12A4, MLLT6, KAT8, USP11, LRRC37B, TTYH2, PAXBP1, RANBP10, KIZ, RPL24, CTSF,
YY1AP1, AKAP8L, RNF44, SNRPN, PML, WBP1, TMEM231, PNISR, ZNF83, LENG8, PLPPR2, DIP2A, KMT2A, CFAP91, STARD3, CYCS, ATP5MC1, GTF2IRD2B, ZNF483, ENO2, TDRP, GGA3, SAFB2, HPS4, WDR6,
CCDC149, PABPC4, TCF25, ABCD4, TLCD5, PARP6, RBMX2, TRMT44, PHF1, NKTR, ATP9B, SGSM2, PHF21A, CBFA2T2, GPRASP1, POLR2F, SEPTIN4, MAU2, BICC1, ASMTL, CPNE1, TTC17, RAB34, ABI2, KIAA0753,
BDH2, TCEA2, ATN1, PKN1, ARFGAP1, CEP164, RGL2, TMEM67, TCTN2, ACD, NUMA1, CRYZL1, SFI1, INTS11, LAS1L, ZNF512, DENND5A, DCAF8, GTPBP1, ARHGEF7, AHDC1, TTC28, FNBP4, RBM19, SRRM1,
NSD3, FOXJ3, BEND5, UNKL, TUBG2, LRRC49, DSCAML1, LTBP3, MXRA8, H6PD, MAX, WDR90, MECP2, DTX3, ZNF641, MAST2, RABL2B, SAFB, MYO9B, IFT140, OGFR, EIF4A2, INPP4A, CMTR1, DMTF1,
NCBP3, FITM2, ELP2, RXRB, ICA1L, DNHD1, TRPC1, DENND5B, APBB1, MTR, CNOT3, ZNF333, KANSL3, GAK, STX18, SOX13, FRA10AC1, YPEL4, DCUN1D4, HAUS5, TTLL3, LARP6, ZNF34, IAH1, BICD1,
TNRC6C, DDX51, ATXN2L, HLA-F, BFAR, DELE1, ARMCX4, GATAD1, CCDC93, GNL1, HEXA, GON4L, AKR1B1, TIMM9, ANKRD6, POFUT2
